microRNA set: Ednra
Species: Homo sapiens
Database: miEAA, NPInter precursor

microRNAs (3):
- hsa-mir-6838
- hsa-mir-107
- hsa-mir-194-2
